GOBP_HORMONE_METABOLIC_PROCESS
Homo sapiens, MSigDB 2026.2.Hs, GO biological process

hormone metabolic process

Exact source: GO:0042445

Members (225):
AANAT, ACE, ACE2, ADAM10, ADH1A, ADH1B, ADH1C, ADH4, ADH6, ADH7, ADM, AKR1B1, AKR1B10, AKR1B15, AKR1C1, AKR1C2, AKR1C3, AKR1C4, AKR1C8, AKR1D1, ALDH1A1, ALDH1A2, ALDH1A3, ALDH8A1, ANPEP,
AOX1, ARNT, ASMT, ATP6AP2, AWAT2, BACE2, BCHE, BCO1, BCO2, BMP2, BMP5, BMP6, CACNA1H, CEL, CES1, CES2, CHST10, CHST8, CHST9, CLCN2, CMA1, CORIN, CPA3, CPA4, CPQ,
CRYM, CTSB, CTSG, CTSK, CTSL, CTSZ, CYP11A1, CYP11B1, CYP11B2, CYP17A1, CYP19A1, CYP1A1, CYP1A2, CYP1B1, CYP21A2, CYP26A1, CYP26B1, CYP26C1, CYP27C1, CYP2C18, CYP2C8, CYP2C9, CYP2D6, CYP2S1, CYP2W1,
CYP3A4, CYP3A5, CYP3A7, CYP46A1, DAB2, DGAT1, DGAT2, DGKQ, DHRS11, DHRS2, DHRS3, DHRS4, DHRS7, DHRS9, DIO1, DIO2, DIO3, DKK3, DPP4, DUOX1, DUOX2, DUOXA1, DUOXA2, ECE1, ECE2,
EDNRB, EGR1, ENPEP, ERO1B, FDX1, FFAR3, FOXE1, FSHB, FURIN, GAL, GATA3, GHR, GNAQ, GNB3, H6PD, HIF1A, HPN, HSD17B1, HSD17B10, HSD17B11, HSD17B12, HSD17B2, HSD17B3, HSD17B4, HSD17B6,
HSD17B7, HSD17B8, HSD3B1, HSD3B2, IDE, IYD, KLK6, LHB, LIPE, LRAT, MBOAT4, MC2R, MED1, MEP1A, MME, MOGAT3, NR5A2, P4HB, PAPSS2, PAX8, PCSK1, PCSK1N, PCSK2, PCSK4, PCSK5,
PCSK6, PCSK7, PDX1, PLA2G7, PLB1, PNLIP, PNPLA2, PNPLA4, POMC, POR, PRCP, PREP, PRKCD, PRKCE, PRMT3, RBP1, RBP4, RDH10, RDH11, RDH12, RDH13, RDH14, RDH16, RDH5, RDH8,
REN, REST, RETSAT, RPE65, SCG5, SCP2, SCPEP1, SDR16C5, SDR9C7, SHH, SLC16A2, SLC26A7, SLC30A5, SLC30A8, SLC5A5, SLCO1C1, SPP1, SRD5A1, SRD5A2, SRD5A3, STAR, STC2, STUB1, SULT1A1, SULT1A3,
SULT1A4, SULT1B1, SULT1E1, SULT2A1, TCF7L2, TG, TPO, TSPO, UGT1A1, UGT1A10, UGT1A3, UGT1A4, UGT1A5, UGT1A6, UGT1A7, UGT1A8, UGT1A9, UGT2B11, UGT2B15, UGT2B17, UGT2B28, UGT2B4, UGT2B7, WNT4, YIPF5
